GO term: mesoderm migration involved in gastrulation
Species: Homo sapiens
Database: Gene Ontology annotations
Description: The migration of mesodermal cells during gastrulation to help establish the multilayered body plan of the organism.
Identifier: GO:0007509
Parent terms: is a mesodermal cell migration; is a cell migration involved in gastrulation; is a tissue migration; part of mesoderm formation
Aspect: biological process
Evidence codes: ISS sequence or structural similarity

Genes annotated directly (1):
- APELA (apelin receptor early endogenous ligand): involved in, ISS
